# PMC2856676__F1

Organism: Homo sapiens
Source: Harmonizome dataset PFOCR Pathway Figure Associations 2024
Set type: pathway
Association: protein-pathway associations extracted from figures in published literature
Measurement: association by literature curation

Comparative Genomics of Flowering Time Pathways Using Brachypodium distachyon as a Model for the Temperate Grasses (Pathway Figure Optical Character Recognition, )

Genes (18):
- AGL (amylo-alpha-1,6-glucosidase and 4-alpha-glucanotransferase)
- CIB1 (calcium and integrin binding 1)
- COP1 (COP1 E3 ubiquitin ligase)
- CRY1 (cryptochrome circadian regulator 1)
- CRY2 (cryptochrome circadian regulator 2)
- EFS (embryonal Fyn-associated substrate)
- EHD1 (EH domain containing 1)
- ELF3 (E74 like ETS transcription factor 3)
- ELF4 (E74 like ETS transcription factor 4)
- ID1 (inhibitor of DNA binding 1)
- MAF1 (MAF1 negative regulator of RNA polymerase III)
- MSI1 (musashi RNA binding protein 1)
- PRR3 (proline rich 3)
- PRR5 (proline rich 5)
- PRR7 (proline rich 7, synaptic)
- PRR9 (proline rich 9)
- RFT1 (RFT1 glycolipid translocator homolog)
- TOE1 (target of EGR1, exonuclease)

Study: PMC2856676
Link: https://pfocr.wikipathways.org/figures/PMC2856676__F1.html
